Macrophage, Pulmonary arteriy
Homo sapiens, CellMarker 2.0

Cell Ontology: CL:0000235
Papers: Disconnect between Fibrotic Response and Right Ventricular Dysfunction. American journal of respiratory and critical care medicine 2019 (PMID 30557518)
Tissue: Pulmonary arteriy
Condition: normal

Marker genes (1):
- CD68 (CD68 molecule): experiment (PMID 30557518)
